Organism: Mus musculus
Source: UniBind robust binding sites (part 3 of 8)
Method: ChIP-seq peaks with a well-placed motif match, within 1000 bases of a transcription start site; from most of the collection's experiments

Genes with a site, most supported first, continued:
Prkci, Ccna2, Larp1b, Jade1, Mgst2, ENSMUSG00000102510, Cog6, Gm5641, Glmp, ENSMUSG00000093390, Scamp3, Adam15, Flad1, Pygo2, Rps27, S100a2, Prune1, Mir7014, Anp32e, H3c15, Gm5544, Wars2, Gstm5, 4933431E20Rik, Gm43097,
ENSMUSG00000105371, Slc25a24, Gm19391, Egf, Gm4861, Gm24728, Ssx2ip, Ubxn2b, Nbn, Rmdn1, Pnisr, Il11ra1, Erp44, Invs, Trim32, Tlr4, Dmac1, Gm12602, Cdkn2b, Gm12609, Lrrc41, Uqcrh, Csf3r, Mnmip1, Clspn,
Zmym6, Mir700, Pnrc2, Zbtb17, Dnajc16, Ctrc, Agtrap, Lzic, Nmnat1, Slc25a33, H6pd, Icmt, Nphp4, ENSMUSG00000105864, Mir671, Nub1, Tmem214, Rnf4, Gm15650, Slc2a9, Rab28, Gm7882, Pcdh7, 4932441J04Rik, Rfc1,
Gm43323, Gm26725, ENSMUSG00000106282, Gm9958, Prkg2, Hpse, Aff1, Zfp326, Evi5, Fbrsl1, Gm42596, Alkbh2, Oasl1, Gm13822, Suds3, Gm37028, ENSMUSG00000086847, Tpcn1, Drc10, A930024E05Rik, Gm15747, Crcp, Mettl27, Serpine1, Lrch4,
Pilrb1, Zfp68, Gm42815, Adap1, ENSMUSG00000087248, ENSMUSG00000089889, Slc46a3, Tfec, Capza2, Zfp800, Rbm28, Cyren, Wdr91, Gm23010, Dennd11, Trbv1, Gm38276, Trbv12-1, Rny1, Gadd45a, A430010J10Rik, Vamp5, Dok1, ENSMUSG00000072950, Pcyox1,
Gm44292, Ruvbl1, Slc25a26, Lmod3, Sumf1, Ift122, Phc1, Clec4a1, Mir7045, Gapdh, ENSMUSG00000030337, 4930417O13Rik, Cdkn1b, Pirb, Nop53, ENSMUSG00000093249, Dact3, 9330104G04Rik, Smg9, Zfp574, B9d2, Mrps12, Sars2, Ggn, Zbtb32,
2610021A01Rik, Etfb, Etfbl, Zfp719, Klk1b12-ps, Gm44646, Nosip, Prrg2, Tsg101, Zdhhc13, ENSMUSG00000108950, Lrrc28, ENSMUSG00000087896, Mrps11, Mrpl46, Polg, ENSMUSG00000108599, Blm, Stard5, Gm16638, Eed, E230029C05Rik, ENSMUSG00000109037, Gm15416, Clns1a,
Rsf1os2, Capn5, Thap12, ENSMUSG00000086477, Plekhb1, Fam168a, ENSMUSG00000109171, Anapc15, Numa1, Arfip2, ENSMUSG00000089847, Gm45799, Arl6ip1, Kdm8, Atxn2l, Kat8, Gm44850, Ate1, 5830432E09Rik, Kcnq1ot1, Arhgef18, Timm44, Thsd1, Adam3, Mak16,
Frg1, Acsl1, Gm45479, E030037K01Rik, Neil3, Sap30, Gm16178, Slc18a1, Zfp930, Cope, Ddx49, Nr2f6, Mcm5, Tecr, Gipc1, Gm26887, Ier2, Lyl1, Get3, ENSMUSG00000110386, Dnaja2, Gm45504, Psme3ip1, Rspry1, Katnb1,
Got2, Ciao2b, Fbxl8, St3gal2, Ddx19a, Mlkl, Gm45747, Gins2, ENSMUSG00000097773, Trappc2l, Galns, Itgb1, Dync2h1, Dcun1d5, Mmp13, Gm17571, Cep295, Zfp317, Olfm2, ENSMUSG00000111856, Bbs9, Gm39317, Tirap, Stt3a, Gm26787,
ENSMUSG00000110808, Cbl, H2ax, ENSMUSG00000105072, Gm48853, Cenatac, Gm47230, Atp5mg, Gm47596, Dlat, Layn, Mir34b, Mir34c, Snx33, Clpx, Plekho2, Oaz2, Gm10642, Gnb5, ENSMUSG00000111348, Leo1, Gm10634, Mthfsl, Faim, ENSMUSG00000111258,
Amotl2, Nprl2, Cyb561d2, Gmppb, Ip6k2, Pfkfb4, Gm38004, Cnot10, Gm49427, Gm47117, Was, Rbm3, Rbm3os, Otc, Gm14493, Mir5617, Slc25a5, Mmgt1, Cenpi, Armcx3, Armcx5, Tceal9, Rbm41, Gm8199, Gm8534,
Acot9, ENSMUSG00000077743, Siah1b, Hccs, Lypla1, Vcpip1, Gm39590, Smap1, Prim2, 1700001G17Rik, ENSMUSG00000101223, Gm37127, Kansl3, Cnot11, ENSMUSG00000102985, ENSMUSG00000102676, Poglut2, Bivm, Gls, Mob4, Maip1, Tyw5, Tmem237, ENSMUSG00000097573, Zfp142,
Bcs1l, Tuba4a, ENSMUSG00000093782, Sp140, Inpp5d, Ugt1a6b, Ube2f, Cops9, Stk25, Gm28536, Relch, Pign, Bcl2, Tmem177, Gm29427, Mapkapk2, Eif2d, Gm15850, Gm4258, Gm26930, ENSMUSG00000102822, Rgs18, Ivns1abp, Rgl1, Gm15479,
Cep350, ENSMUSG00000102833, Zbtb37, Snord78, Gm23212, Ccdc181, Nme7, Blzf1, Rcsd1, Dusp12, Gm26620, Ifi209, Fh1, ENSMUSG00000101746, Gm37069, Hlx, ENSMUSG00000088562, Gm37272, Utp25, Mthfd1l, Ulbp1, Tab2, Cenpw, Traf3ip2, Gm16364,
Qrsl1, Rtn4ip1, Gm48061, Gm5950, Gja1, Fabp7, Hnrnph3, Slc19a1, Slx9, Agpat3, Gm47015, Ptbp1, E130317F20Rik, Celf5, Zfp938, Gm40723, Hsp90b1, ENSMUSG00000092686, Chpt1, Gm47591, Ccdc38, Cradd, ENSMUSG00000111981, Gm15663, Nup107,
Rap1b, Tmbim4, Sros1, Mir8104, Eef1akmt3, Stat2, Drg1, Ppia, Vrk2, ENSMUSG00000068314, Acyp2, Lcp2, Nudcd2, Hmmr, Gm12205, Skp1, Anxa6, Zfp692, Rnf187, Rai1, Ulk2, Pmp22, Pfas, Shbg, Senp3,
Tnfsf13os, Dlg4, Gm21988, Rnasek, Cxcl16, Mink1, C1qbp, Ube2g1, P2rx5, Rpa1, Smyd4, Crk, Dbil5, Gemin4, Poldip2, Vma12, Lyrm9, Rab11fip4os1, Rab11fip4os2, Cltc, ENSMUSG00000095969, Hlf, Slc35b1, Gm29477, Hexim2,
Spata32, ENSMUSG00000106014, Snord104, Gm22711, ENSMUSG00000105884, Tex2, Gm11722, Unc13d, Sec14l1, Mcrip1, P4hb, Slc16a3, Ogfod3, Hexd, Wdcp, Ywhaq, Gm4419, Gm47713, Gm47556, Max, Actn1, Acot6, Fam161b, Coq6, Gm47863,
ENSMUSG00000091942, Adck1, Dio2, Gm26512, Galc, Gm47439, Rin3, Serpina3f, Trmt61a, ENSMUSG00000113830, Btbd6, Ighv1-63, Sp4, ENSMUSG00000021908, Gm48783, H4c12, H1f2, H4c2, ENSMUSG00000075029, Ripor2, Irf4, Exoc2, Prpf4b, ENSMUSG00000113170, Tmem170b,
Dek, Bicd2, Sema4d, Sptlc1, Dapk1, Habp4, Uqcrb, Ramacl, Zfp457, Zfp58, Zfp738, Ice1, Slc12a7, Exoc3, Zfp72, Atg10, Arsb, Gm47210, Trappc13, Trim23, Shld3, ENSMUSG00000109853, Ncf2-rs, Il6st, Snx18,
Pelo, Gm10734, Usp54, Pofut4, Ap3m1, Adk, Ankrd28, 4933425B07Rik, Gm49319, Wdhd1, Socs4, Gm49150, Gm49004, Rem2, Prmt5, Dhrs1, Nop9, 2410022M11Rik, Zmym2, Lats2, Gm49361, ENSMUSG00000090881, Phf11b, Spryd7, Extl3,
Egr3, Rb1, Med4, ENSMUSG00000089733, Dgkh, Vwa8, Tdrd3, Uchl3, Dnajc3, Oxct1, Ttc33, ENSMUSG00000087532, Gm10389, Zfr, Cct5, Atpsckmt, Ncald, ENSMUSG00000115547, Slc25a32, Dcaf13, Angpt1, ENSMUSG00000097805, Rnf139, Gm49356, ENSMUSG00000091412,
Rbfox2, Triobp, LOC139637971, Gm23220, ENSMUSG00000080527, Ccdc134, Atxn10, Gramd4, Hdac10, Rabl2, Zcrb1, Pphln1, Hdac7, Rnd1, Rhebl1, Troap, Gm34284, Bcdin3d, Lima1, Gm49494, Coro7, Gm49960, Gspt1, Mir1945, Ntan1,
ENSMUSG00000099314, Mapk1, Snap29, Pi4ka, AA914427, Dgcr6, Dgkg, Bcl6, Gm37419, Mir28a, Ccdc50, Bdh1, Gm15743, Pigz, Gm49731, Ncbp2, Ncbp2as2, Tnk2, 1600019K03Rik, Gm49728, Fbxo40, Gm15712, Nxpe3, Gm2349, Ifngr2,
Gm49722, Ets2, Dynlt1b, ENSMUSG00000116644, Mas1, Ppp2r1a, Tsr3, Gnptg, Rab40c, Fam234a, Nudt3, ENSMUSG00000013562, Gm26549, Wiz, Pram1, Tapbp, Gm19412, ENSMUSG00000092415, Hspa1b, Clic1, H2-Q6, Ppp1r18, Slc29a1, Mad2l1bp, Frs3,
Gm21981, Zfp119a, Chaf1a, Hdgfl2, Dpp9, Ndufa11, Vmac, Ankrd12, Gm49938, Fam98a, Gm19689, Haao, Pigf, Cript, Mtpap, Mir1893, Gm28529, Gm50080, Esco1, ENSMUSG00000117536, Ino80c, Slc25a46, ENSMUSG00000092124, ENSMUSG00000091561, ENSMUSG00000097363,
Egr1, Ndufa2, Ik, Hars1, Hars2, Gm38182, Rnf14, Gm23205, Nr3c1, Gm50397, Tshz1, Gm50327, Syt12, Peli3, Brms1, Efemp2, ENSMUSG00000098462, Pola2, Men1, Fermt3, Gm50139, Incenp, ENSMUSG00000118100, Ms4a4c, Cstf2t,
Rnls, Ch25h, Gm26902, Gm27042, Zdhhc16, Exosc1, Gm50334, Dclre1c, Sephs1, Echdc3, Taf3, Etl4, Pdss1, ENSMUSG00000069136, Dph7, Dpp7, ENSMUSG00000083043, Pmpca, Entr1, Notch1, Cacfd1, Fpgs, Gm13537, ENSMUSG00000085463, Gpd2,
ENSMUSG00000054181, Psmd14, ENSMUSG00000084794, ENSMUSG00000086813, Gm22606, Gm13684, Ube2l6, Ptpmt1, Gm13780, Accs, Cat, Lmo2, Thbs1, Gpr176, Rpusd2, Rad51, Gm14137, Ubr1, Duoxa1, Shf, Spata5l1, Coxfa4l3, Slc27a2, Trpm7, Chchd5,
Ckap2l, Gm14023, Spef1, Cdc25b, Shld1, Gm11759, ENSMUSG00000001768, Gzf1, Zfp1001, Csnk2a1, Trib3, 1700003F12Rik, 6430550D23Rik, Rab5if, Dhx35, Ywhab, Mmp9, Elmo2, ENSMUSG00000085274, Gm14267, Gm11476, A530013C23Rik, Ptpn1, Pmepa1, Pmepa1os,
Rgs19, Il7, Mfn1, 1700017G19Rik, ENSMUSG00000103843, Gm10293, Gmps, Tmem144, ENSMUSG00000104333, Clk2, 4632404H12Rik, Ube2q1, Sprr1a, Rfx5, Lysmd1, Scnm1, ENSMUSG00000097041, Pde4dip, Nras, ENSMUSG00000105659, Cttnbp2nl, Gm9889, Dnttip2, ENSMUSG00000057359, Mir760,
ENSMUSG00000105057, Gm38006, Acadm, Otud6b, 4930480G23Rik, Ndufb6, Aptx, Dctn3, Grhpr, Stx17, Rps6, Ttc4, ENSMUSG00000028700, ENSMUSG00000096280, Rragc, Gm12905, Trappc3, 5730409E04Rik, Smim12, Tmem234, Eif3i, Tmem200b, Gm12992, Gm50475, Fgr,
Cd52, Pafah2, Paqr7, Lypla2, E2f2, C1qa, Usp48, Mul1, ENSMUSG00000093180, Prdm2, Pdpn, Srm, Gm16188, Gm13091, Tnfrsf9, Per3, Zbtb48, Tmem240, 1500002C15Rik, Atad3a, Atad3aos, Sri, Dbf4, Slc25a40, Abcb1b,
Gm5106, A630072M18Rik, Gm43215, Psmc2, Dnajc2, ENSMUSG00000105987, Tomm7, ENSMUSG00000089475, Slc35f6, Mir5625, Emilin1, ENSMUSG00000107015, Prr14l, Maea, Nelfa, Gm42551, Gm43794, 4930425K10Rik, Yipf7, Fryl, Gm18593, Ppat, Paics, Coq2, Mrps18c,
Helq, Gm43511, ENSMUSG00000097877, Lrrc8c, Pigg, Gm43081, Pcgf3, Tmem175, Gak, Crlf2, Zfp605, Tfip11, Usp30, Med13l, Gm42651, Gtf2h3, Eif2b1, Rcc1l, B230377A18Rik, Hip1, Tmem120a, Rasa4, Fbxo24, Ppp1r35, Nxpe5,
Get4, Gm42424, Micall2, Fscn1, Zdhhc4, Daglb, Zkscan14, Rfc3, Sdhaf3, Gm26774, Tmem168, ENSMUSG00000098767, Gm42895, Lrguk, Luc7l2, Tpk1, Gm15573, Mad2l1, Eif2ak3, Ptcd3, Loxl3, 1700003E16Rik, Wdr54, Pcbp1, Gata2,
Kbtbd12, Chchd6, Irak2, Gm26982, Gm44079, Mbd4, ENSMUSG00000092625, Gm44076, Nop2, Tapbpl, Akap3, Cracr2a, ENSMUSG00000056771, Gm43914, BC049715, ENSMUSG00000072677, Sox5os3, Mrps35, Gm44151, Tsen34, Mboat7, Hspbp1, Rpl28, Zfp444, Bbc3,
Arhgap35, Irf2bp1, Ppp1r37, Relb, Zfp180, Zfp61, Gm20479, ENSMUSG00000087371, Dyrk1b, Gmfg, Zfp940, Gm26554, Nudt19, Uri1, Ccne1, Gm33989, Rpl13a, Trpm4, Nipa2, ENSMUSG00000087178, ENSMUSG00000069196, Gm26729, Gm15880, ENSMUSG00000085080, Zfand6,
2610206C17Rik, Alg8, Rps3, Snord15a, Xntrpc, Rnf121, Xndc1, Apbb1, Gm22504, Tmem9b, 4930431P19Rik, Wee1, Ctr9, Btbd10, ENSMUSG00000108979, ENSMUSG00000053081, Usp31, Tnrc6a, Spns1, Mapk3, Rnf40, Cfap119, Prss36, Inpp5f, Gm44674,
Acadsb, Ikzf5, Chst15, Mgmt, Ap2a2, Cul4a, Pcid2, Rasa3, Slc20a2, Smim19, Ank1, Lrp2bp, Ankrd37, Hmgb2, Nr2c2ap, Ifi30, ENSMUSG00000110575, Ushbp1, Mvb12a, Gm45820, Or10k2, Dnajb1, Gm45778, Rnaseh2a, Cks1brt,
Itfg1, Phkb, Gm7418, Cnot1, 4930513N10Rik, E2f4, Elmo3, Zdhhc1, Enkd1, 4933405L10Rik, Ddx19b, Pdpr, Usp10, ENSMUSG00000092329, Mir7687, Gm20406, Gm16237, 4930567H12Rik, Gm45805, Rbm34, Zfp1006, Gm10717, Casp1, Mmp27, Gm47154,
Fbxl12, Ubl5, Dock6, Gm48796, Ets1, St3gal4, Dcps, ENSMUSG00000111167, Gm36435, Tbcel, ENSMUSG00000097617, Nxpe1-ps, Zw10, ENSMUSG00000105991, Cul5, Gm16124, Idh3a, Csk, Tle3, Gm36033, Rpl4, Zwilch, Snx1, Ctsh, Trpc1,
Rasa2, Zbtb38, Cep63, Anapc13, Iqcf1, Rbm15b, Wdr6, Slc25a20, Prkar2a, Uqcrc1, Epm2aip1, Fbxl2, Bcl2a1c, Cx3cr1, ENSMUSG00000111792, Nktr, Snrk, Tmem42, Gm9856, Gm49323, Exosc7, Zdhhc3, Fyco1, Gm6787, Ebp,
Ftsj1, Fundc1, Mospd1, AW822252, Vma21, Rpl10, Fam3a, Dkc1, Gm14742, Chmp1b2, Tent5d, Diaph2, Cstf2, Nox1, Timm8a1, Psmd10, Ribc1, Smc1a, Rab9, Atp6v1h, Mcm3, Arid5a, Mrpl30, Mitd1, Creg2,
Gm29453, Gm37242, Hibch, Ppil3, Nif3l1, Wdr12, Cd28, Snora41, Gm26457, ENSMUSG00000098850, ENSMUSG00000105060, Prkag3, Gm38062, Sp110, Gm16094, Ano7, Serpinb2, Dsel, Ddx18, Zranb3, R3hdm1, Rassf5, Atp2b4, Arl8a, Ipo9,
Nav1, Kif21b, Gm37423, Pla2g4a, Gm28512, 4930452N14Rik, 4930532M18Rik, Sft2d2, ENSMUSG00000103242, ENSMUSG00000088246, Mgst3, Pbx1, Ndufs2, B4galt3, Ppox, Ly9, Dcaf8, Gm37145, Gm7804, Dusp23, Gm26801, ENSMUSG00000054135, ENSMUSG00000089429, Cr1l, Esr1,
Pcmt1, Gm48281, Gm48546, ENSMUSG00000111447, Sgk1, Wasf1, Cdc40, Sec63, D830039M14Rik, Pbld2, Mypn, ENSMUSG00000112267, A930033H14Rik, Trappc10, ENSMUSG00000095615, Mex3d, Gm16104, Nfyb, Gm38575, Washc3, Utp20, Gas2l3, Nr2c1, Tmtc2, Mir6412,
Dtx3, Coq10a, Smarcc2, Mir8105, Rps26, Ormdl2, Sarnp, Bloc1s1, Gm11944, ENSMUSG00000084280, Tbrg4, Sec61g, Lgalsl, Gm12037, Commd1, Mir6372, Sptbn1, Gm12148, Sqstm1, Zfp354b, Carinh, ENSMUSG00000086039, Hint1, Gm12258, Ubb,
Map2k4, Adprm, Sco1, Tmem107, Gm12309, Chrnb1, Med11, Mnt, Gm10392, Aldoc, Wsb1, Slfn4, ENSMUSG00000098943, ENSMUSG00000105025, Mmd, Mycbpap, Eme1, Spop, Sp2, Arl5c, Csf3, Cdc6, Krtap4-25, Cntnap1, Ccr10,
Psme3, 4930417O22Rik, Tmem101, Gm11706, Gm11715, Abca8b, ENSMUSG00000085985, Rpl38, Slc38a12, Sumo2, Ube2o, Ccdc57, Ttc32, Odc1, Gm29541, Slc26a4, ENSMUSG00000112171, Nampt, Gm24922, Bzw2, Ankmy2, Lrrc72, ENSMUSG00000064489, Mia2, Prpf39,
Fancm, Gm47870, Pygl, F730035M05Rik, Aldh6a1, Lin52, Gm5655, Gm47116, Ubr7, Gm20604, Gon7, Gm28051, Zfp839, Gm15996, Ighv8-6, ENSMUSG00000106325, Larp4b, Lyst, Zscan26, H2bc6, ENSMUSG00000080741, Slc17a4, Gm22013, Gmnn, ENSMUSG00000113216,
Sox4, Serpinb6b, Tmem14c, Edn1, Gm48325, Shc3, ENSMUSG00000113737, Idnk, Gm48295, Hnrnpk, 1810034E14Rik, Zfp748, 9430065F17Rik, Zfp729b, Lpcat1, Gm48138, Hexb, Gtf2h2, Rad17, ENSMUSG00000052293, ENSMUSG00000078941, Rgs7bp, Kif2a, Smim15, ENSMUSG00000098836,
ENSMUSG00000099323, Ccno, Slc4a7, ENSMUSG00000114586, Ube2e2, Anxa7, Vcl, Gm37590, Uqcc5, Hacl1, Btd, Gm49387, ENSMUSG00000115523, Cgrrf1, ENSMUSG00000061510, 4930447J18Rik, Rnase2a, Dad1, ENSMUSG00000115270, 1700123O20Rik, Cmtm5, Pck2, Gmpr2, Nedd8, Cbln3,
Khnyn, Cpap, Cryl1, Xkr6, Esco2, Dmtn, Rcbtb2, Itm2b, Rubcnl, Gm48931, Wbp4, ENSMUSG00000102112, ENSMUSG00000114998, Lmbrd2, Skp2, ENSMUSG00000115151, ENSMUSG00000115554, Vps13b, Fbxo43, Gm10384, 9130401M01Rik, Ly6e, Gfus, Ccdc166, Scrib,
Hgh1, Lrrc14, Recql4, Ift27, Gm49694, Eif3l, Polr2f, 1700088E04Rik, Kdelr3, Syngr1, Arfgap3, Gtse1, ENSMUSG00000089680, Brd1, Zbed4, Mir6958, Sbf1, Pus7l, Irak4, Tuba1b, ENSMUSG00000095635, ENSMUSG00000090500, Mgrn1, Mrtfb, Bfar,
Pphln1-ps1, Nde1, Tmem191, Cdc45, Ufd1, Klhl24, Alg3, Eef1akmt4, Eef1ece2, Camk2n2, Gm49582, Fyttd1, Rubcn, Sec22a, B4galt4, Cep97, Trmt10c, Cmss1, Gm32865, Bach1, Smim11, 1700029J03Rik, Psmg1, Gm49959, Fam120b,
Zfp760, Mlst8, Hagh, Fahd1, Ciao3, Jmjd8, Tcp11, Gm50238, Stk38, Cmtr1, ENSMUSG00000084600, Rps18, Vps52, ENSMUSG00000083522, Rnf5, Tnxb, D17H6S53E, Gm20522, H2-M2, Crisp1, Cdc5l, B230354K17Rik, Vegfa, Taf8, Tfeb,
Nfya, Oard1, Fem1a, Khsrp, Tubb4a, Gpr108, Gm46575, Vav1, Fer, Pja2, Txndc2, Lpin2, Cabyr, ENSMUSG00000086287, Reep5, Fam13b, Ctnna1, Lrrtm2, Hdac3, Rell2, Prelid2, Tcerg1, Trim36, ENSMUSG00000103616, Phax,
Aldh7a1, Pdgfrb, Csf1r, Arhgef37, Gm50368, Poli, Rpl17, Gm23301, Snord58b, Pstpip2, Slc66a2, Gm30889, Ptgr3, Ndufv1, Pitpnm1, Rps6kb2, Actn3, Zdhhc24, Mrpl11, Frmd8, Vps51, Ppp1r14b, Fkbp2, Naa40, Lrrn4cl,
Sdhaf2, Cpsf7, Psat1, Mamdc2, Ermp1, Acta2, Lipa, Pank1, Marchf5, Sufu, Pdcd11, Atp5mk, Stn1, Cfap43, Atrnl1, Meig1, Acbd5, Gm38383, Fut7, Snapc4, Agpat2, Mymk, Ttf1, Gm13393, Set,
Dolpp1, Crat, Ass1, Gm37169, Sh2d3c, ENSMUSG00000086904, Ptgs1, Rif1, Stam2, Galnt3, Gm28638, Klhl41, Psmc3, Ambra1, ENSMUSG00000076233, Prrg4, Pax6, Tyro3, Slc28a2, Usp8, Sppl2a, Zfp661, Mrps5, Bub1, Gm14009,
Il1b, ENSMUSG00000081243, Plcb4, Pofut1, Spag4, Cpne1, Rbm12, Gm28036, 5430405H02Rik, Tti1, Rprd1b, Srsf6, Snx21, Gm11461, Arfgef2, Osbpl2, Ogfr, Ythdf1, Rtel1, Polr3k, Ythdf3, Gm43674, ENSMUSG00000106584, Mccc1, Mccc1os,
Exosc9, Bltp1, Gm30292, Ift80, Smc4, Golim4, Gm37256, Gask1b, ENSMUSG00000102191, Krtcap2, Zbtb7b, Pbxip1, Tars2, H2ac19, ENSMUSG00000106587, ENSMUSG00000093507, Ankrd35, Prkab2, Dennd2c, Lrig2, Lamtor5, Sypl2, ENSMUSG00000105961, Tmem167b, S1pr1,
1700061I17Rik, Alpk1, Gar1, Adh7, Stpg2, Dnai3, 4930503B20Rik, Prkacb, ENSMUSG00000106515, Usp45, Smu1, Vcp, Fancg, Smc2, Smc2os, Abca1, Lexis1, n-R5s185, Tnfsf15, Rraga, Gm13282, Lrp8, Rad54l, Hectd3, Atp6v0b,
Ppcs, Zmynd12, Ctps1, Zfp69, Ppt1, Trit1, ENSMUSG00000089588, Mir6398, ENSMUSG00000087307, Mtf1, Adprs, Zfp362, Rbbp4, Zbtb8os, Marcksl1, Mecr, Fam76a, Sh3bgrl3, Ldlrap1, ENSMUSG00000085002, Eloa, Krit1, Ankib1, Snhg26, Xrcc2,
Gm43809, Mrfap1, ENSMUSG00000107193, Cd38, Tapt1, Gm42984, Ncapg, 1600023N17Rik, Smim20, Klf3, ENSMUSG00000106205, Gm43772, Scfd2, Utp3, Ereg, Gm19610, Cnot6l, Anxa3, Bmp2k, Gm9484, Cops4, ENSMUSG00000087786, Ptpn13, Gm43302, Gbp6,
Atp5me, ENSMUSG00000118523, Grk3, Ung, Mir7028, ENSMUSG00000096243, ENSMUSG00000086047, Slc8b1, Naa25, Aldh2, Gm42879, Psmd9, Rilpl2, Kctd7, Ssc4d, Lrwd1, Alkbh4, ENSMUSG00000106435, Zfp113, Sun1, Cox19, Gpr146, Eif3b, Arpc1a, Arpc1b,
Pon3, C1galt1, Rpa3, Umad1, Gm45062, Coxfa4, Lsm8, ENSMUSG00000106874, ENSMUSG00000043340, Gm42547, Tnpo3, Zc3hc1, Klhdc10, Slc35b4, Gm23231, Gm49041, Tcaf1, ENSMUSG00000108117, Npy, Plekha8, Nod1, Abcg2, Rmnd5a, Gm44172, Polr1a,
Bola3, Snrnp27, Aplf, E230015B07Rik, Uba3, ENSMUSG00000094510, Mitf, Gm44331, Depp1, Zfp9, Lrtm2, ENSMUSG00000108125, Gm44260, Clec4a4, Lpar5, Ndufa9, Rad51ap1, Klra17, Wbp11, Smco3, Arhgdib, Eps8, Cmas, ENSMUSG00000107839, Gm44086,
Klhl42, Sinhcaf, ENSMUSG00000085355, Mir295, Mir294, Mir291b, Mir293, Rdh13, Dnaaf3, Kmt5c, Zfp524, Gm44973, Zfp865, Zfp787, Zfp28, Gm44589, Ptgir, Eml2, Mir330, Zfp235, Lipe, Shkbp1, Zfp607b, Paf1, Med29,
Lgals7, Map4k1, Eif3k, Dmkn, Cd22, Garre1, ENSMUSG00000097509, Siglece, Klk9, Irf3, Dkkl1, Saa3, ENSMUSG00000109203, Fan1, Gm44668, Chaserr, Il16, Pcf11, Rsf1os1, Tsku, Gm45187, Gm34821, Eif3f, Gm44652, Dctn5,
Palb2, Zfp629, Ctf2, Itgam, ENSMUSG00000108596, ENSMUSG00000108614, Nsmce4a, Mki67, Adam8, Ifitm3, Phrf1, Mob2, Krtap5-4, Ifitm10, Cd81, R74862, Cars1, ENSMUSG00000086828, ENSMUSG00000073778, Fadd, Xkr5, Atp7b, Alg11, Nek3, ENSMUSG00000110148,
ENSMUSG00000081316, Slc7a2, Gm16192, Hdnr, ENSMUSG00000110289, Galnt7, Tma16, Zfp866, Ell, Ssbp4, Dda1, ENSMUSG00000093276, Mmaa, Ddx39a, Misp3, Orc6, Mt2, ENSMUSG00000097194, Tsnaxip1, Ranbp10, Cenpt, Vps4a, Gm16208, Wwp2, Adat1,
Nudt7, ENSMUSG00000090217, Cyba, Snai3, Gm15775, Fsaf1, Gnpat, Gm10722, Mir101c, Gm47741, Mmp10, ENSMUSG00000097439, Atg4d, Qtrt1, Gm16853, Gm25861, Aplp2, Hyls1, Pate2, Siae, Spa17, ENSMUSG00000096114, Oaf, Mcam, Vps11,
Hyou1, ENSMUSG00000111088, ENSMUSG00000111082, Jaml, Gm24646, Gm47198, Gm47197, Pts, Gm47077, Npat, Atm, Isl2, Gm17226, ENSMUSG00000111092, Tpm1, Sltm, ENSMUSG00000096160, Cep162, Bcl2a1a, Stag1, Gm7364, Uba5, Acad11, Twf2, Gm28111,
Mlh1, Gm33460, Xylb, Xirp1, Eif1b, D830035M03Rik, Trak1, Lars2, Ppp1r3f, Ccdc22, Gm36995, Hdac6, Rp2, Lonrf3, Steep1, Upf3b, Rap2c, Rbmx, Renbp, Zfx, ENSMUSG00000085314, Gm14902, Nap1l2, ENSMUSG00000081004, Sh3bgrl,
Srpx2, Armcx1, Tceal8, Il13ra2, Adgrg2, Pir, Gm15246, Gm37988, ENSMUSG00000079671, Tram1, Ogfrl1, Ankrd23, Mgat4a, Slc67a2, ENSMUSG00000089822, Fzd7, Rpl18-ps1, Nrp2, Apol7d, Xrcc5, Scg2, Ap1s3, Hes6, Ing5, Zcchc2,
Gm7160, Clasp1, Rnu4atac, ENSMUSG00000107722, Dbi, 3110009E18Rik, ENSMUSG00000101386, Rab7b, Tmcc2, Dstyk, Chi3l1, ENSMUSG00000103152, Tpr, Odr4, ENSMUSG00000100954, Nmnat2, Cryzl2, Cop1, Cacybp, 4933417C20Rik, Rabgap1l, Gm37052, Mpzl1, Gm37030, Igsf8,
Ifi205, Zbtb18, Gm37223, 1700112H15Rik, Plekhg1, Ipcef1, Gm48614, Stxbp5, Rab32, Gm48854, ENSMUSG00000110938, Rps2-ps3, E030030I06Rik, Stx7, Tspyl4, Hdac2, Tube1, Fam229b, Mcm9, Septin10, Sowahc, Adamts14, Lrrc20, ENSMUSG00000052426, Pttg1ip,
Gatd3a, Gm47992, Med16, ENSMUSG00000095023, Tmem259, Abhd17a, Gm29093, Adat3, Scamp4, Tle5, Washc4, Cdk17, Ube2n, ENSMUSG00000111923, Gm35722, Gm15666, Bbs10, Tmem19, Yeats4, Gm48772, B4galnt1, F420014N23Rik, Stat6, ENSMUSG00000040195, ENSMUSG00000087163,
Pym1, Limk2, Nf2, Ccdc117, Mrps24, Tmed4, Rps27a, Clhc1, Asb3, Fbxw11, ENSMUSG00000085090, Timd4, Cdkl3, Pdlim4, Tnip1, Ccdc69, Gemin5, Gid4, Atpaf2, Tmem11, Ncor1, Tvp23b, Pik3r5, Vamp2, Tnfsfm13,
Tnfsf12, Slc25a11, Rnf167, ENSMUSG00000084599, Ncbp3, Prpf8, Scarf1, ENSMUSG00000109715, Vps53, Eral1, Suz12, Lig3, Gm11423, Ccl5, Acaca, Myo19, Pigw, Bcas3os2, Gm22534, Acsf2, Pcgf2, Plxdc1, Fbxl20, Stard3, 1700003D09Rik,
Pgap3, Nbr1, ENSMUSG00000064702, Mpp3, Slc25a39, Arhgap27, Map2k6, Sphkos, Tepsin, Ndufaf8, Fasn, Gm26520, ENSMUSG00000077830, ENSMUSG00000113745, Bcap29, Ccdc71l, Gm48237, Etv1, Arl4a, Scin, G2e3, Strn3, ENSMUSG00000064663, Vcpkmt, 2210039B01Rik,
Wdr89, Cox16, Sipa1l1, ENSMUSG00000113776, Ift43, Gm48873, Gpr65, Calm1, Gm48383, Ddx24, Serpina3a, Dync1h1, Gm35558, Gm48632, Ighv1-58, ENSMUSG00000091087, Macc1, Gdi2, Tasor2, Gm35413, Sugct, Gm18131, Gpr141, H2ac14-ps, H2bc14,
Btn1a1, H4c6, ENSMUSG00000106595, H3c1, Wrnip1, Serpinb9, Gm17083, Eci2, Gm48694, Rpp40, Gm48746, Gm40916, Rreb1, Gm47061, ENSMUSG00000114662, ENSMUSG00000089131, Spin1, Sfxn1, Dok3, Gm47603, Zfp712, ENSMUSG00000114516, Zfp65, Srd5a1, Nsun2,
D030007L05Rik, Cep72, Arb2a, Edil3, Ap3b1, Gm9776, Gm48575, Ankra2, Utp15, Naip2, Gm19108, Rnf180, Plk2, Psmd6, Gm32307, Dcp1a, ENSMUSG00000114553, Eaf1, Mettl6, ENSMUSG00000082475, Pnp2, Gm49038, Lrp10, Acin1, Homez,
Zfhx2, Gm23596, Phf11a, ENSMUSG00000097997, ENSMUSG00000098626, Ints6, Hmbox1, Ints9, Ccdc25, Adra1a, Gm49164, Commd6, Gpr183, Rictor, Mtmr12, Myo10, Otulinl, Marchf6, Gm9501, Zfp706, Rrm2b, Oxr1, Gm9920, Gm24041, Ndufb9,
Tatdn1, Gm7691, Peg13, ENSMUSG00000100880, Zfp707, ENSMUSG00000116120, Grina, Slc39a4, Dnal4, Rbx1, Sult4a1, ENSMUSG00000116072, Ppp6r2, Sco2, Alg10, Mir7648, Gm16537, Gm27209, Krt86, ENSMUSG00000106412, Krt8, Itgb7, Sp1, Tarbp2, Mir484,
Top3b, B3gnt5, Yeats2, Abcc5, ENSMUSG00000116793, Dtx3l, Atp6v1a, Dzip3, Gbe1, Mrpl39, Gm15965, Morc3, Mx2, Rsph3b, Gm49719, ENSMUSG00000023809, ENSMUSG00000089525, Zfp677, Zfp53, Gm50433, 9530082P21Rik, Nherf2, Zfp598, Eme2, Nme3,
Rab11fip3, Lemd2, Gm49741, Pknox1, Btnl2, Cfb, Prrc2a, Gm17705, H2-Q10, 4833427F10Rik, ENSMUSG00000092240, ENSMUSG00000092556, Runx2, F630040K05Rik, Rpl7l1, Mrps10, Nudt12, Arhgap28, Gm41611, Cdc42ep3, Thumpd2, Cox7a2l, Zfp36l2, Gm4832, Tpgs2,
AW554918, Sap130, Pcdhgc3, Ndfip1, Gm49972, 1700044K03Rik, Dtwd2, Gm16283, Dmxl1, Gm37337, Prrc1, ENSMUSG00000114210, B430212C06Rik, Elac1, Gm26202, Smad7, Mrpl21, Ighmbp2, Cdk2ap2, Lrfn4, Ccs, Ccdc87, Tmem151a, ENSMUSG00000098974, Gm50198,
Otub1, Nxf1, Eml3, Rom1, Gm50324, Fen1, Tmem258, Zp1, Carnmt1, Pum3, Plpp6, Spata6l, Gm50425, Ankrd1, ENSMUSG00000087579, Ffar4, Zfp518a, Mir8092, Pyroxd2, 4933403J19Rik, Gm50323, Btrc, ENSMUSG00000114673, Fbxw4, Armh3,
4930505N22Rik, Slc68a1, Borcs7, As3mt, Tcf7l2, Pdzd8, Itih2, Pter, Nebl, Arrdc1, Nelfb, Odf2, Phyhd1, Miga2, Ntmt1, Abl1, St6galnac6, Ak1, Rabepk, Rab14, ENSMUSG00000086578, Gm38236, Gm13632, Hat1, Map3k20,
ENSMUSG00000086546, Itgav, Timm10, Or4c123, 2810002D19Rik, Gm13872, Eif3m, ENSMUSG00000077705, Aqr, Snap23, Slc24a5, Idh3b, Ddrgk1, Tasp1, Rrbp1, ENSMUSG00000083014, Napb, Zfp120, Sdcbp2, Scrt2, Rbck1, Defb26, Bcl2l1, Foxs1, Ttll9,
ENSMUSG00000082283, Gss, ENSMUSG00000085010, Ergic3, Ctnnbl1, Ift52, Gm14302, Gm20458, Ddx27, Nelfcd, Fndc11, Pkia, Zc2hc1a, Actl6a, Spry1, Gm42922, ENSMUSG00000105297, Noct, Proser1, Tm4sf1, Lxn, Schip1, B3galnt1, Etfdh, 4930579G24Rik,
Crabp2, Cct3, Tsacc, Ubqln4, Lamtor2, ENSMUSG00000105708, Prpf3, Gm26594, Mrps21, Gm42819, Bcl2l15, Gm12500, Gnat2, Sort1, Gm4610, Bcar3, Mettl14, ENSMUSG00000106361, Pigk, Rabggtb, ENSMUSG00000065463, ENSMUSG00000083186, Chd7, Wwp1, Bach2os,
Rpp25l, Gm829, Trim14, Gm16731, Alg2, Sec61b, Bspry, Rgs3, Whrn, Tle1, Gm25124, Mier1, Tmem59, Tceanc2, Cc2d1b, Gm12743, Urod, Cdc20, Slc2a1, Cdca8, Airim, Sfpq, Tssk3, Fam229a, Fabp3,
ENSMUSG00000073752, Zcchc17, Snrnp40, Rab42, Xkr8, Smpdl3b, Slc9a1, Mir5122, Rsrp1, Rcan3, Kif17, Mtor, ENSMUSG00000082140, Tmem278, Ccnl2, B3galt6, Tnfrsf4, 9430015G10Rik, ENSMUSG00000106658, Gm42686, Cd36, Rsbn1l, Abcf2, Chpf2, Khk,
Slc30a3, Dnajc5g, Gm43659, Mrpl33, Gm43850, Nsd2, Ablim2, Fbxl5, Gm43182, Gm43183, Lcorl, ENSMUSG00000105459, Gm43837, ENSMUSG00000097640, Wdr19, ENSMUSG00000106768, Gm43790, Gm42572, Rest, Areg, G3bp2, Uso1, ENSMUSG00000089809, Sec31a, ENSMUSG00000106438,
ENSMUSG00000099061, Gm29464, Slc26a1, Gm35315, Ulk1, Sart3, Mlec, ENSMUSG00000094377, Rbm19, Rpl6, Gm26205, Acad10, Brap, Gm42907, Ogfod2, ENSMUSG00000085433, Mphosph9, Mtrfr, Tmed2, Mrps17, Ndufa12-ps, Bud23, Dnajc30, ENSMUSG00000090873, ENSMUSG00000106478,
Chlsn, Lfng, Actb, Lmtk2, Kpna7, Cdk8, ENSMUSG00000107098, Hsph1, ENSMUSG00000106674, Gm43597, Gm20619, Cav1, Gm29591, Gm43029, Creb3l2, Kdm7a, Gm38294, Trbv10, Zfp862-ps, Chn2, Smarcad1, Il23r, Gm42889, Rnf103, ENSMUSG00000108371,
Usp39, 0610030E20Rik, Rnf181, ENSMUSG00000088849, Exoc6b, ENSMUSG00000040078, Gm44417, ENSMUSG00000097730, Tpra1, Zxdc, Nr2c2, Rbsn, Gm44065, Rybp, Brpf1, Gm43935, Gm15083, Zfand4, Adipor2, ENSMUSG00000107600, Clstn3, Ptms, ENSMUSG00000055818, Ccnd2, Gm43635,
Parp11, Fkbp4, Gm10069, 2310001H17Rik, Gm44828, ENSMUSG00000108196, Apold1, Sult6b2, ENSMUSG00000087277, Gm15499, Ccdc91, ENSMUSG00000072660, Gm15873, Isoc2b, Sbk3, Fiz1, Gm44697, Lig1, Zswim9, Ccdc9, Tmem160, Qpctl, Snrpd2, Irgc, Rabac1,
Hnrnpul1, Gm44641, Prx, Zfp59, Psmd8, Sipa1l3, Alkbh6, Psenen, U2af1l4, Gm49396, Hamp, Gm10640, Gpi1, Zfp175, Napsa, Gtf2h1, Hps5, Mtmr10, Gm45212, 1810008I18Rik, Gm44738, Abhd2, Ticrr, Hikeshi, Gm44633

Transcription factor: Jun (Jun proto-oncogene, AP-1 transcription factor subunit)
